Organism: Homo sapiens
Source: Harmonizome dataset GeneRIF Biological Term Annotations
Set type: biological term
Association: gene-biological term associations from literature-supported statements describing functions of genes
Measurement: association by literature curation

Genes (724):
GNAI2, FBXO5, FRZB, CGA, FTL, SLC2A4, CXCR4, PRKCD, HLA-A, DRD4, KMT2A, GLTP, CTCF, TCF4, HSPB1, TOMM40, MYOCD, MUC1, FSHR, HBE1, HSD3B2, S100A7, NR1H4, E2F2, CDX2,
SNRPA, BRCA2, SMAD9, SERPINA6, HSPA4, ITGA11, SUPV3L1, HAND2-AS1, IL21, AKT1, TTN, PARK7, INS, IGF1, H4C16, JAK2, RYR1, MAPK14, BDKRB1, HSPD1, WWTR1, MUC17, BAG3, FOXL2, PTRH1,
TAL1, APOA2, KRAS, MMP9, CD5, ABCG5, TIMP1, PRKCB, IL10, PTGS2, KAT2A, HBB, FERMT1, CDX1, RAD21, ADH1C, TPP2, CEACAM6, CHST6, UTP4, AGTR1, CNR1, KDR, ELF3, PDGFRA,
ERCC8, PTGES3, XIAP, IL3, ICAM1, ERVW-1, TBX4, USF1, SLC18A2, THBS2, POU3F4, NR1I3, HEMGN, CAMK4, CCKBR, MTF1, CAST, CLU, PROP1, IGF1R, TARBP2, AR, SIKE1, CXCL12, MZF1,
SRSF2, ESR1, GJB2, EFNB1, GPER1, KCNA4, DNMT3L, ARFGEF1, VEGFA, KIR3DL1, STAT4, C5AR1, HNRNPA1, SOX2, CD44, PRKN, COPS2, PRMT5, SLC7A7, TNFSF10, CEACAM1, CYP3A4, MTHFR, SIRT1, PTGER4,
PEBP1, EPAS1, ATP7A, NPTX1, CYP27B1, CYGB, STAT3, NCOA2, DNMT3A, PPARG, CPSF6, MSN, SMAD2, REST, MPL, GRHL3, SULT2B1, SLC38A2, UGT1A4, AKAP11, CD247, AGXT, SLC2A1, NR3C1, PCYT2,
ATP6V0B, PIK3CA, YWHAE, KLF15, EP300, U2AF2, FMO3, PKN2, APP, MCL1, FHIT, HBG2, MITF, ATP6V1C1, IL1B, PRPF8, PLAUR, CBS, PPARA, ARHGEF12, CHP1, IL7R, LPL, TFAP2A, HAMP,
TLR5, EGR1, GJA3, PTEN, ENO1, IRF5, NDUFA13, TGFBR2, KLF6, KL, CCR5, CXCL8, COL4A5, GNG2, PTAFR, IKZF1, GCLC, SSB, TLX2, CRP, FDFT1, COX7A1, FIP1L1, BCL2L11, NPR2,
CCL2, SF3B1, DMD, DNMT3B, PDGFA, RAC1, SP3, TGFBR1, GOLGA4, IL6, COL4A6, COL1A2, CELF1, TNF, RUNX1, VDR, ERBB4, KLK6, F12, P2RX1, PLK1, SLC9A5, DDX3X, NRP1, CCN2,
IRF9, ITGA2B, ERG, APC, IVL, ACO2, YES1, ZFP36, JUN, STAT5B, CD34, GNRHR, FH, DUX4L1, LMNB2, NHERF1, GJB6, GNRH2, ANG, SYK, CD1D, CEACAM5, CACYBP, IRF6, KCNIP3,
SULF1, LIMK2, SLC28A1, B3GALT5, ZBTB16, TBX21, TP53, MYCL, HSPA2, TOP2A, FCER1A, THRA, NTNG2, TAC1, FTMT, PTBP1, LGALS1, FCER1G, MAP3K12, EXOSC9, PLAU, EPO, SOX3, CR2, P2RY1,
DMRT1, BRCA1, AQP5, CDKN1B, SOD2, CSF2, GNRH1, TBXA2R, ITGB1, BMP2, FANCA, NOX1, FOLR1, SNIP1, BAX, IAPP, ATP2C1, PTMA, CCL4, TRPM2, SNURF, KIT, TP73, SHH, MYC,
CTNNB1, TAC3, GLI3, PINK1, FOS, TLN1, F2, ATP7B, DKC1, NFE2L2, RELA, BRD4, FABP6, CTDSP1, MYOD1, MUC5AC, LMO1, GTF2F1, TUSC2, FOXO1, IDO1, ARHGEF11, BCL2, RUNX3, LIPG,
GCG, GABRG1, UTRN, AHR, PRC1, THRB, SPAM1, FOXD2, AGT, GHR, CDK2, TLR3, NFKB1, ITGA5, TYMS, CYP24A1, CCL18, PCCA, LMO2, PMAIP1, TFAP2C, TGFB1, NAIP, CACNA1C, CLOCK,
SMAD4, RAD9A, CD40LG, DDX17, EVC, TDO2, RARG, MMP14, ABCG2, TP63, CACNA1D, COL1A1, SMAD7, RUNX2, PRNP, HSF2, GCNT3, SFTPD, SLC19A1, SOX9, PRKD1, HCN4, HNRNPC, ZNF827, CDC14A,
PPARGC1A, ESR2, WDR77, PAFAH1B1, FASLG, TBC1D4, AXIN2, SHBG, IGFBP4, PAX6, CCNE1, FLNC, SOD1, MID1, CREBBP, MECP2, HIF1A, SMAD1, KLF4, ADAMTS15, THAP9, CDKN1C, PCK1, GH1, PLIN2,
MIR182, APOBEC3C, DEK, CDC23, CIITA, CFLAR, GGCX, ABO, ABCC1, CDKN2D, UCP3, F5, MMP3, CDKN2A, SHC1, SSBP1, NOS3, HAND2, PLK2, SLC1A2, ADH7, STAT1, SPI1, DDIT3, BDNF,
FMR1, CA9, NR4A2, ERCC6, LINC01587, ATF6, BGLAP, SLC9A3, ADM, POU5F1, OXT, RRAS, CHRM3, CFTR, WNK4, ABCG8, CDKN2B-AS1, GLCE, GREB1, SMAD5, APOC3, NFYA, CYP51A1, GAST, CYP11A1,
BIRC3, POU1F1, TERT, STAT5A, TH, THBS1, ADIPOQ, ITGA1, AICDA, ABCB1, KEAP1, CST3, AIRE, EVC2, CXCL13, RANBP9, CCR3, TFRC, GATA3, SFPQ, VWF, KCNJ11, RBCK1, VAV1, CYP1A1,
SLC31A1, ETS1, ITGB3, STAT2, ADAM12, STK32B, PPOX, BCL2L1, SALL2, CAPN1, NLRP10, KLRK1, FLT1, NUP214, RBFOX1, EIF3C, TWIST2, HIP1, YY1, HNRNPD, FOXA1, UGDH, CLCN5, ASCL1, PTPN22,
SP1, ARRDC4, KIRREL2, KCNMB1, CCNB1, GJA1, NELL1, KAT2B, IFNG, CYP19A1, COL2A1, IL7, PIM2, SIRT3, TCF7L2, ARRB2, LDLR, ACP3, FKBP1A, RAB25, EIF3A, EGFR, RASSF5, TECTB, MS4A2,
ALOX5, MIR375, TBC1D1, RLN2, SHOX, LCP2, GC, NGFR, NKX3-1, APOB, BSG, SMAD3, MRI1, CHEK2, RPGR, E2F8, RNASE4, TWIST1, ECE1, PCNA, PHOX2B, CALB2, MSH2, RFX1, LEP,
SCN5A, BCL6, CERS2, TRAF1, FDPS, MMP1, CEBPA, FFAR4, RBFOX2, SPP1, XBP1, APOA1, POLG, NONO, CDC16, FOXP3, E2F1, SERPINE1, PAPSS1, SMC3, ESRRA, ARHGEF1, HP, DES, IREB2,
NDUFS3, ACTG2, CASP8, ELAVL1, PA2G4, HSP90B1, FOXO3, CORIN, TEAD1, APEX1, EGF, CSTF2, PER1, GATA1, ZBTB48, STK36, CDKN1A, IGFBP5, MMP2, PRKACA, CAMP, KCNQ1OT1, FGF2, RBL1, SELENOP,
NRG1, ZBTB5, PIGR, WDR35, CYP2B6, PTH, EGR2, RAD51, HNF4A, ADAMTS13, TOX3, SLC46A1, OSM, PTPRC, OLIG1, GARS1, FGG, REN, ASNS, ABCG1, HNF1A, DIO3, SNCA, LTA, BRD2,
WT1, SPG11, ARRDC3, CRH, NR4A1, IRF7, LALBA, OLIG2, TP53BP1, CD38, S100A9, CRYZL1, MFGE8, POLRMT, KRT13, NPAT, CREB1, SLC6A3, EDN1, SNRPN, NR1I2, BMAL1, NCF2, RHPN2, PRDM1,
PGF, GFI1B, OGT, DROSHA, FGF19, PGK2, NTS, KISS1, NEWENTRY, CCNC, MIR145, STAT6, MAFG, TXNIP, GMFG, MIR137, SIAH1, CDH5, HSP90AA1, ATXN2, IRF1, TNFSF15, NUDT21, TRB, DYNC1I1,
FAAH, EDA, TLR4, IBSP, MLH1, PRPF40A, GTF2H2, SMARCA4, CEBPB, UBTF, HSF1, HLA-DRB1, KLK10, LEF1, SCARNA2, MEIS1, RCVRN, PGR, PDX1, F8, ABCB4, DKK1, SLC9A1, MDM2, RLBP1,
KDM4C, PIN1, SOX10, HNRNPU, EPCAM, MIR122, MC2R, TNFRSF10A, CCND1, PTGES, TLX3, NOX4, FCGR3A, HBA2, MIR34A, MIR195, NOS2, POLH, ALOX5AP, CYTH3, CYP7A1, CASR, NOL7, CYP1A2

Gene list: elements
